Organism: Homo sapiens
Source: Harmonizome dataset DISEASES Text-mining Gene-Disease Association Evidence Scores
Set type: disease
Association: gene-disease associations from automated text-mining of biomedical literature
Measurement: association by text-mining

Genes (22):
- PTH (parathyroid hormone)
- AHSG (alpha 2-HS glycoprotein)
- MGP (matrix Gla protein)
- SPP1 (secreted phosphoprotein 1)
- ALB (albumin)
- ALPG (alkaline phosphatase, germ cell)
- ALPP (alkaline phosphatase, placental)
- ALPL (alkaline phosphatase, biomineralization associated)
- CASR (calcium sensing receptor)
- PROC (protein C, inactivator of coagulation factors Va and VIIIa)
- TNFRSF11B (TNF receptor superfamily member 11b)
- PROS1 (protein S)
- RUNX2 (RUNX family transcription factor 2)
- PTH1R (parathyroid hormone 1 receptor)
- BMP2 (bone morphogenetic protein 2)
- CALCA (calcitonin related polypeptide alpha)
- COMP (cartilage oligomeric matrix protein)
- SOST (sclerostin)
- MGAM (maltase-glucoamylase)
- PLAT (plasminogen activator, tissue type)
- BMP4 (bone morphogenetic protein 4)
- CYCS (cytochrome c, somatic)

Gene list: calciphylaxis
